Relations of Homo sapiens WWP2 in curated interaction databases, through Pathway Commons (part 2 of 2)

WWP2 interacts with PKP2 (BioGRID) [PMID 31048545]; PLEKHA4 (BioGRID) [PMID 31091453]; PLOD1 (BioGRID) [PMID 31048545]; PLPBP (BioGRID) [PMID 31048545]; PLRG1 (BioGRID) [PMID 31048545]; POLR2A (BIND/IntAct/BioGRID) [PMID 15899964, 28514442, 31048545, 33961781]; POLR2B (BioGRID) [PMID 31048545, 33961781]; POLR2C (BioGRID) [PMID 25071155, 31048545, 33961781]; POLR2D (BioGRID) [PMID 25071155, 31048545, 33961781]; POLR2E (BioGRID) [PMID 25071155, 31048545]; POLR2F (BioGRID) [PMID 31048545]; POLR2G (BioGRID) [PMID 31048545, 33961781]; POLR2H (BioGRID) [PMID 31048545]; POLR2I (BioGRID) [PMID 31048545, 33961781]; POLR2J (BioGRID) [PMID 31048545, 33961781]; POLR2L (BioGRID) [PMID 31048545, 33961781]; POLR2M (BioGRID) [PMID 25071155, 31048545, 33961781]; POU5F1 (IntAct/BioGRID) [PMID 19274063, 19997087, 22387393, 29393344]; PPAN (BioGRID) [PMID 31048545]; PPIB (BioGRID) [PMID 31048545]; PPM1G (BioGRID) [PMID 25071155]; PPP1CA (BioGRID) [PMID 31048545]; PPP1CB (BioGRID) [PMID 31048545]; PPP1R10 (BioGRID) [PMID 31048545]; PPP1R13B (BioGRID) [PMID 33961781].
WWP2 interacts with PPP2R1A (BioGRID) [PMID 25071155, 31048545]; PPP2R2A (BioGRID) [PMID 25071155]; PRC1 (BioGRID) [PMID 31048545]; PRDX3 (BioGRID) [PMID 31048545]; PRKAA2 (IntAct/BioGRID) [PMID 32296183]; PRKAG1 (BioGRID) [PMID 25071155]; PRKDC (BioGRID) [PMID 31048545]; PRKN (IntAct) [PMID 32814053]; PRKRA (BioGRID) [PMID 31048545]; PRMT1 (BioGRID) [PMID 31048545]; PRMT5 (BioGRID) [PMID 25071155]; PRPF19 (BioGRID) [PMID 31048545]; PRPF6 (BioGRID) [PMID 31048545]; PRPF8 (BioGRID) [PMID 31048545]; PRPS1 (IntAct) [PMID 32814053]; PRRC2A (BioGRID) [PMID 25071155, 31048545]; PRRC2B (BioGRID) [PMID 31048545]; PRRC2C (BioGRID) [PMID 31048545]; PSMD10 (BioGRID) [PMID 22387393]; PSMD4 (BioGRID) [PMID 35331737]; PSME1 (BioGRID) [PMID 31048545]; PSME2 (BioGRID) [PMID 31048545]; PSMF1 (IntAct/BioGRID) [PMID 27107012]; PTBP1 (BioGRID) [PMID 31048545]; PTCH1 (BioGRID) [PMID 25092867].
WWP2 interacts with PTEN (BioGRID) [PMID 15717329, 21532586, 22427670, 24063548, 27295432, 27852060 and 7 more]; PTPN14 (BioGRID) [PMID 22948661, 25071155, 31048545]; PWP2 (BioGRID) [PMID 31048545]; QARS1 (BioGRID) [PMID 31048545]; RABEP2 (BioGRID) [PMID 35331737]; RAC1 (BioGRID) [PMID 31871319]; RAC2 (BioGRID) [PMID 31871319]; RAC3 (BioGRID) [PMID 31871319]; RACK1 (BioGRID) [PMID 25071155, 31048545]; RAD23A (BioGRID) [PMID 35331737]; RAD23B (BioGRID) [PMID 35331737]; RAF1 (BioGRID) [PMID 36244648]; RALY (BioGRID) [PMID 31048545]; RARA (BioGRID) [PMID 25071155, 31048545]; RARS1 (BioGRID) [PMID 31048545]; RASA1 (HPRD) [PMID 9169421]; RASD1 (IntAct/BioGRID) [PMID 32296183]; RBBP4 (BioGRID) [PMID 31048545]; RBL2 (BIND) [PMID 15525513]; RBM10 (BioGRID) [PMID 31048545]; RBM14 (BioGRID) [PMID 25071155, 31048545]; RBM17 (BioGRID) [PMID 31048545]; RBM28 (BioGRID) [PMID 31048545]; RBM34 (BioGRID) [PMID 31048545]; RBM39 (BioGRID) [PMID 31048545].
WWP2 interacts with RBMX (BioGRID) [PMID 31048545]; RC3H1 (BioGRID) [PMID 31048545, 33961781]; RCC2 (BioGRID) [PMID 31048545]; RECQL4 (BioGRID) [PMID 31048545]; RECQL5 (BioGRID) [PMID 25071155, 31048545, 33961781]; RFC1 (BioGRID) [PMID 31048545]; RFC2 (BioGRID) [PMID 31048545]; RFC3 (BioGRID) [PMID 31048545]; RFC4 (BioGRID) [PMID 31048545]; RFC5 (BioGRID) [PMID 31048545]; RHOA (BioGRID) [PMID 31871319]; RHOB (BioGRID) [PMID 31871319]; RHOC (BioGRID) [PMID 31871319]; RHOF (BioGRID) [PMID 31871319]; RHOG (BioGRID) [PMID 31871319]; RHOH (BioGRID) [PMID 31871319]; RHOJ (BioGRID) [PMID 31871319]; RHOQ (BioGRID) [PMID 31871319]; RHOU (BioGRID) [PMID 31871319]; RIGI (BioGRID) [PMID 32513696]; RND2 (BioGRID) [PMID 31871319]; RNF11 (BIND/IntAct/BioGRID/HPRD) [PMID 15231748, 28292929, 31985874, 32814053]; RNF128 (BioGRID) [PMID 32614325]; RNF2 (BioGRID) [PMID 31048545]; RPAP1 (BioGRID) [PMID 31048545].
WWP2 interacts with RPAP2 (BioGRID) [PMID 25071155, 31048545, 33961781]; RPAP3 (BioGRID) [PMID 25071155, 31048545]; RPF2 (BioGRID) [PMID 31048545]; RPL10 (BioGRID) [PMID 31048545]; RPL10A (BioGRID) [PMID 31048545]; RPL11 (BioGRID) [PMID 31048545]; RPL12 (BioGRID) [PMID 31048545]; RPL13 (BioGRID) [PMID 31048545]; RPL13A (BioGRID) [PMID 31048545]; RPL14 (BioGRID) [PMID 31048545]; RPL15 (BioGRID) [PMID 31048545]; RPL17 (BioGRID) [PMID 31048545]; RPL18 (BioGRID) [PMID 31048545]; RPL18A (BioGRID) [PMID 31048545]; RPL19 (BioGRID) [PMID 31048545]; RPL21 (BioGRID) [PMID 31048545]; RPL22 (BioGRID) [PMID 31048545]; RPL22L1 (BioGRID) [PMID 31048545]; RPL23 (BioGRID) [PMID 31048545]; RPL23A (BioGRID) [PMID 31048545]; RPL24 (BioGRID) [PMID 31048545]; RPL26 (BioGRID) [PMID 31048545]; RPL26L1 (BioGRID) [PMID 31048545]; RPL27 (BioGRID) [PMID 31048545]; RPL27A (BioGRID) [PMID 31048545].
WWP2 interacts with RPL28 (BioGRID) [PMID 31048545]; RPL29 (BioGRID) [PMID 31048545]; RPL3 (BioGRID) [PMID 31048545]; RPL30 (BioGRID) [PMID 31048545]; RPL31 (BioGRID) [PMID 31048545]; RPL32 (BioGRID) [PMID 31048545]; RPL34 (BioGRID) [PMID 31048545]; RPL35 (BioGRID) [PMID 31048545]; RPL35A (BioGRID) [PMID 31048545]; RPL36 (BioGRID) [PMID 31048545]; RPL36A (BioGRID) [PMID 31048545]; RPL36AL (BioGRID) [PMID 31048545]; RPL37 (BioGRID) [PMID 31048545]; RPL37A (BioGRID) [PMID 31048545]; RPL38 (BioGRID) [PMID 31048545]; RPL4 (BioGRID) [PMID 31048545]; RPL5 (BioGRID) [PMID 31048545]; RPL6 (BioGRID) [PMID 31048545]; RPL7 (BioGRID) [PMID 31048545]; RPL7A (BioGRID) [PMID 31048545]; RPL8 (BioGRID) [PMID 31048545]; RPL9 (BioGRID) [PMID 31048545]; RPL9P7 (BioGRID) [PMID 31048545]; RPL9P8 (BioGRID) [PMID 31048545]; RPLP0 (BioGRID) [PMID 31048545].
WWP2 interacts with RPLP1 (BioGRID) [PMID 31048545]; RPLP2 (BioGRID) [PMID 31048545]; RPN2 (BioGRID) [PMID 31048545]; RPRD1B (BioGRID) [PMID 33961781]; RPS10 (BioGRID) [PMID 31048545]; RPS11 (BioGRID) [PMID 31048545]; RPS12 (BioGRID) [PMID 31048545]; RPS13 (BioGRID) [PMID 31048545]; RPS14 (BioGRID) [PMID 31048545]; RPS15 (BioGRID) [PMID 31048545]; RPS15A (BioGRID) [PMID 31048545]; RPS16 (BioGRID) [PMID 31048545]; RPS18 (BioGRID) [PMID 31048545]; RPS19 (BioGRID) [PMID 31048545]; RPS2 (BioGRID) [PMID 31048545]; RPS20 (BioGRID) [PMID 31048545]; RPS21 (BioGRID) [PMID 31048545]; RPS23 (BioGRID) [PMID 31048545]; RPS24 (BioGRID) [PMID 31048545]; RPS25 (BioGRID) [PMID 31048545]; RPS26P11 (BioGRID) [PMID 31048545]; RPS27 (BioGRID) [PMID 31048545]; RPS27A (BioGRID) [PMID 31048545]; RPS27L (BioGRID) [PMID 31048545]; RPS28 (BioGRID) [PMID 31048545].
WWP2 interacts with RPS29 (BioGRID) [PMID 31048545]; RPS3 (BioGRID) [PMID 31048545]; RPS3A (BioGRID) [PMID 31048545]; RPS4X (BioGRID) [PMID 31048545]; RPS5 (BioGRID) [PMID 31048545]; RPS6 (BioGRID) [PMID 31048545]; RPS7 (BioGRID) [PMID 31048545]; RPS8 (BioGRID) [PMID 31048545]; RPS9 (BioGRID) [PMID 31048545]; RPSA (BioGRID) [PMID 31048545]; RRBP1 (BioGRID) [PMID 31048545]; RRP12 (BioGRID) [PMID 31048545]; RRP1B (BioGRID) [PMID 31048545]; RTCB (BioGRID) [PMID 31048545]; RTRAF (BioGRID) [PMID 31048545]; RUNX2 (BioGRID) [PMID 28500134]; RUSC1 (IntAct/BioGRID) [PMID 25416956]; RUVBL1 (BioGRID) [PMID 31048545]; RUVBL2 (BioGRID) [PMID 31048545]; S100A2 (BioGRID) [PMID 31048545]; S100A9 (IntAct) [PMID 28152021]; S1PR1 (BioGRID) [PMID 21555855]; SAFB (BioGRID) [PMID 31048545]; SART1 (BioGRID) [PMID 31048545]; SART3 (BioGRID) [PMID 31048545, 33961781].
WWP2 interacts with SCAMP3 (BioGRID/HPRD) [PMID 19158374]; SCN5A (BioGRID) [PMID 15548568]; SCNN1A (BioGRID/HPRD) [PMID 12167593]; SCNN1B (BioGRID/HPRD) [PMID 11244092, 12167593]; SCNN1G (BioGRID/HPRD) [PMID 12167593]; SDAD1 (BioGRID) [PMID 31048545]; SEC24C (BioGRID) [PMID 31048545]; SEC24D (IntAct/BioGRID) [PMID 21516116]; SEC61B (BioGRID) [PMID 31048545]; SEPTIN4 (BioGRID) [PMID 31924572]; SERBP1 (BioGRID) [PMID 25071155, 31048545]; SETX (BioGRID) [PMID 31048545]; SF1 (IntAct/BioGRID/HPRD) [PMID 16189514]; SF3B1 (BioGRID) [PMID 31048545]; SF3B2 (BioGRID) [PMID 31048545]; SF3B3 (BioGRID) [PMID 31048545]; SF3B4 (BioGRID) [PMID 31048545]; SF3B5 (BioGRID) [PMID 31048545]; SFMBT1 (BioGRID) [PMID 35331737]; SFN (IntAct) [PMID 36931259]; SFPQ (BioGRID) [PMID 31048545]; SFTPC (BioGRID) [PMID 19366705]; SGPL1 (BioGRID) [PMID 31048545]; SH3D19 (BioGRID) [PMID 33961781]; SHC1 (BioGRID) [PMID 31048545].
WWP2 interacts with SIRT1 (BioGRID) [PMID 32627301]; SKIC2 (BioGRID) [PMID 31048545]; SKIC3 (BioGRID) [PMID 31048545]; SKIC8 (BioGRID) [PMID 31048545]; SLC25A1 (BioGRID) [PMID 31048545]; SLC25A3 (BioGRID) [PMID 31048545]; SLC25A5 (BioGRID) [PMID 25071155, 31048545]; SMAD1 (BIND) [PMID 15761153]; SMAD2 (BIND/IntAct/BioGRID) [PMID 15761153, 18729074, 21258410]; SMAD3 (BIND/IntAct/BioGRID) [PMID 15761153, 18729074, 21258410, 21516116, 23938591, 25910212]; SMAD6 (BioGRID) [PMID 24850914]; SMAD7 (BIND/IntAct/BioGRID) [PMID 15761153, 21258410, 22773947, 31546607]; SMAP1 (BioGRID) [PMID 31048545]; SMARCA1 (BioGRID) [PMID 31048545]; SMARCA2 (BioGRID) [PMID 31048545, 33961781]; SMARCA4 (BioGRID) [PMID 31048545, 33961781]; SMARCB1 (BioGRID) [PMID 31048545, 33961781]; SMARCC1 (BioGRID) [PMID 31048545, 33961781]; SMARCC2 (BioGRID) [PMID 31048545, 33961781]; SMARCD1 (IntAct/BioGRID) [PMID 31048545, 32296183, 33961781]; SMARCD2 (BioGRID) [PMID 31048545, 33961781]; SMARCD3 (BioGRID) [PMID 33961781]; SMARCE1 (BioGRID) [PMID 31048545]; SMC1A (BioGRID) [PMID 31048545]; SMR3A (IntAct/BioGRID) [PMID 32296183].
WWP2 interacts with SNCA (IntAct) [PMID 32814053]; SND1 (BioGRID) [PMID 31048545]; SNRNP200 (BioGRID) [PMID 31048545]; SNRNP70 (BioGRID) [PMID 31048545]; SNRPB (IntAct/BioGRID) [PMID 32296183]; SNRPB2 (BioGRID) [PMID 31048545]; SNRPC (IntAct/BioGRID) [PMID 25416956, 31048545, 32296183]; SNRPD2 (BioGRID) [PMID 31048545]; SNRPD3 (BioGRID) [PMID 31048545]; SNU13 (BioGRID) [PMID 31048545]; SOD1 (IntAct) [PMID 26496610]; SORT1 (IntAct/BioGRID) [PMID 26496610]; SOX2 (BioGRID) [PMID 34732716]; SP1 (BIND) [PMID 3040262]; SPART (BioGRID) [PMID 19307600, 25071155]; SPATS2 (BioGRID) [PMID 31048545]; SPATS2L (BioGRID) [PMID 31048545]; SQSTM1 (BioGRID) [PMID 35331737]; SRBD1 (BioGRID) [PMID 31048545]; SRP14 (BioGRID) [PMID 31048545]; SRP54 (BioGRID) [PMID 31048545]; SRP68 (BioGRID) [PMID 31048545]; SRP72 (BioGRID) [PMID 31048545]; SRPK1 (BioGRID) [PMID 31048545]; SRPK2 (BioGRID) [PMID 31048545].
WWP2 interacts with SRRM2 (BioGRID) [PMID 31048545]; SRSF1 (BioGRID) [PMID 31048545]; SRSF10 (BioGRID) [PMID 31048545]; SRSF2 (BioGRID) [PMID 31048545]; SRSF3 (BioGRID) [PMID 31048545]; SRSF5 (BioGRID) [PMID 31048545]; SRSF6 (BioGRID) [PMID 31048545]; SRSF7 (BioGRID) [PMID 31048545]; SSRP1 (BioGRID) [PMID 31048545]; STAM (BioGRID) [PMID 35331737]; STAT1 (BioGRID) [PMID 31048545]; STAT3 (BioGRID) [PMID 31048545, 32627301]; STAU1 (BioGRID) [PMID 31048545]; STAU2 (BioGRID) [PMID 31048545]; STRAP (BioGRID) [PMID 25071155]; SUPT4H1 (BioGRID) [PMID 31048545]; SUPT5H (BioGRID) [PMID 31048545]; SUPT6H (BioGRID) [PMID 31048545, 33961781]; SYNCRIP (BioGRID) [PMID 25071155, 31048545]; TAB3 (BioGRID) [PMID 33961781]; TAF1 (BIND) [PMID 15899964, 15988478]; TAF15 (BioGRID) [PMID 31048545]; TAGLN2 (BioGRID) [PMID 31048545]; TARDBP (IntAct) [PMID 32814053]; TBL2 (BioGRID) [PMID 31048545].
WWP2 interacts with TBL3 (BioGRID) [PMID 31048545]; TCIRG1 (BioGRID) [PMID 31048545]; TCOF1 (BioGRID) [PMID 31048545]; TFAM (BioGRID) [PMID 31048545]; TFAP2A (BIND/HPRD) [PMID 3040262, 9169421]; TFB1M (BioGRID) [PMID 31048545]; TGFBR1 (BIND) [PMID 15761153]; TGFBR2 (IntAct) [PMID 34591642]; TGM3 (BioGRID) [PMID 25071155]; THBS1 (BioGRID) [PMID 35331737]; THRAP3 (BioGRID) [PMID 31048545]; TIGAR (BioGRID) [PMID 31048545]; TIMM50 (BioGRID) [PMID 31048545]; TJP1 (BioGRID) [PMID 31048545, 33961781]; TK1 (BioGRID) [PMID 31048545]; TMEM127 (BioGRID) [PMID 32526160]; TMEM132A (IntAct/BioGRID) [PMID 26496610]; TMEM255A (IntAct/BioGRID) [PMID 26186194, 28514442, 33961781]; TMEM51 (IntAct/BioGRID) [PMID 28514442, 33961781]; TMLHE (BioGRID) [PMID 25071155]; TNIP2 (BioGRID) [PMID 27609421]; TNK2 (BioGRID) [PMID 19144635]; TOE1 (BioGRID) [PMID 31048545]; TOM1 (BioGRID) [PMID 35331737]; TOM1L2 (BioGRID) [PMID 35331737].
WWP2 interacts with TOP1 (BioGRID) [PMID 31048545]; TOP2A (BioGRID) [PMID 31048545]; TOP2B (BioGRID) [PMID 31048545]; TP53 (BioGRID) [PMID 32807901]; TP53BP2 (BioGRID/HPRD) [PMID 9169421, 31048545, 33961781]; TP73 (BioGRID) [PMID 25071155, 31048545]; TPP1 (IntAct) [PMID 32814053]; TRA2A (BioGRID) [PMID 31048545]; TRAF4 (IntAct/BioGRID) [PMID 21516116, 25416956, 32296183]; TRIM25 (BioGRID) [PMID 31048545]; TRIM28 (BioGRID) [PMID 31048545]; TRIP10 (BioGRID) [PMID 35331737]; TRMT112 (BioGRID) [PMID 31048545]; TRMT1L (BioGRID) [PMID 31048545]; TSG101 (BioGRID) [PMID 31048545]; TSPYL5 (BioGRID) [PMID 31048545]; TSR1 (BioGRID) [PMID 31048545]; TUBA1A (BioGRID) [PMID 31048545]; TUBB (BioGRID) [PMID 31048545]; TUBB3 (BioGRID) [PMID 31048545]; TUBGCP2 (IntAct/BioGRID) [PMID 26496610]; TULP4 (BioGRID) [PMID 31048545, 33961781]; TXNIP (BioGRID) [PMID 29378950, 33961781]; U2AF1 (BioGRID) [PMID 31048545]; U2AF2 (BioGRID) [PMID 31048545].
WWP2 interacts with U2SURP (BioGRID) [PMID 31048545]; UACA (BioGRID) [PMID 25071155]; UBA1 (IntAct) [PMID 32814053]; UBA6 (BioGRID) [PMID 31048545]; UBAC1 (BioGRID) [PMID 35331737]; UBAP1 (BioGRID) [PMID 35331737]; UBAP2 (BioGRID) [PMID 31048545, 33961781]; UBAP2L (BioGRID) [PMID 31048545]; UBB (IntAct) [PMID 17719543]; UBBP4 (BioGRID) [PMID 31048545]; UBC (IntAct/BioGRID) [PMID 19343052, 22496338, 23644597, 23938591, 25723849]; UBE2D1 (BioGRID) [PMID 25723849, 27295432]; UBE2D2 (BioGRID) [PMID 22496338, 25071155, 25723849, 35331737]; UBE2D3 (BioGRID) [PMID 23644597, 25266661, 25723849, 33107021, 33484499, 34732716 and 1 more]; UBE2D4 (BioGRID) [PMID 35331737]; UBE2E1 (IntAct/BioGRID) [PMID 19274063]; UBE2E2 (IntAct/BioGRID) [PMID 32296183]; UBE2E3 (IntAct/BioGRID) [PMID 22496338, 32296183]; UBE2G1 (BioGRID) [PMID 22939629]; UBE2I (BioGRID) [PMID 27852060]; UBE2J2 (BioGRID) [PMID 22496338]; UBE2K (BioGRID) [PMID 22496338]; UBE2L3 (BioGRID) [PMID 17719543, 17996703, 19274063, 25723849, 26949039, 27182664 and 3 more]; UBE2L6 (BioGRID) [PMID 27684187]; UBL7 (BioGRID) [PMID 35331737].
WWP2 interacts with UBP1 (BioGRID) [PMID 21956701]; UBQLN1 (BioGRID) [PMID 35331737]; UBQLN4 (BioGRID) [PMID 35331737]; UBTD1 (IntAct/BioGRID) [PMID 32296183]; UBTF (BioGRID) [PMID 31048545]; UPF1 (BioGRID) [PMID 31048545]; URI1 (BioGRID) [PMID 31048545]; USP10 (BioGRID) [PMID 31048545]; USP15 (BioGRID) [PMID 25071155, 31048545]; USP24 (BioGRID) [PMID 25071155, 31048545]; USP5 (BioGRID) [PMID 31048545, 35331737]; USP6NL (BioGRID) [PMID 31048545, 33961781]; USP7 (IntAct/BioGRID/HPRD) [PMID 16713569, 25071155]; USP9X (BioGRID) [PMID 25071155, 31048545, 33961781]; UTP18 (BioGRID) [PMID 31048545]; UXT (BioGRID) [PMID 31048545]; VASP (IntAct/BioGRID/HPRD) [PMID 16189514]; VIRMA (BioGRID) [PMID 29507755]; VPS11 (BioGRID) [PMID 22939629]; VPS37C (IntAct/BioGRID) [PMID 25416956, 32296183]; WASF2 (BioGRID) [PMID 31048545, 35331737]; WBP1 (BioGRID/HPRD) [PMID 9169421]; WBP2 (BioGRID) [PMID 9169421, 25071155, 27578003, 31048545, 31578285, 33961781 and 1 more]; WDR33 (BioGRID) [PMID 31048545]; WDR5 (IntAct/BioGRID) [PMID 25071155, 31048545, 32296183].
WWP2 interacts with WDR6 (BioGRID) [PMID 31048545]; WDR76 (BioGRID) [PMID 31353912]; WDR89 (BioGRID) [PMID 31048545]; WFS1 (IntAct) [PMID 32814053]; WIPF1 (IntAct/BioGRID) [PMID 21516116, 25416956]; WWP1 (BioGRID) [PMID 25071155, 31048545, 33961781]; XRCC5 (BioGRID) [PMID 31048545]; XRN2 (BioGRID) [PMID 25071155]; YBX1 (BIND) [PMID 15750632]; YBX3 (BioGRID) [PMID 31048545]; YLPM1 (BioGRID) [PMID 33961781]; YTHDC2 (BioGRID) [PMID 31048545]; YTHDF3 (BioGRID) [PMID 31048545]; YWHAE (IntAct/BioGRID) [PMID 25071155, 36931259]; YWHAQ (BioGRID) [PMID 25071155, 31048545]; YWHAZ (BioGRID) [PMID 31048545]; ZC3HAV1 (BioGRID) [PMID 31048545]; ZC3HAV1L (BioGRID) [PMID 31048545]; ZEB1 (BIND) [PMID 15674322]; ZNF622 (BioGRID) [PMID 31048545]; ZNF638 (BioGRID) [PMID 31048545]; ZNF688 (BioGRID) [PMID 26871637]; ZNF785 (BioGRID) [PMID 26871637].